complex cortical dysplasia with other brain malformations 2
Rattus norvegicus, Rat Genome Database disease ontology annotations

A complex cortical dysplasia with other brain malformations that has material basis in autosomal dominant inheritance of heterozygous mutation in the kinesin family member 5C (KIF5C) gene on chromosome 2q23.

Identifier: DOID:0090133
Synonyms: CDCBM2
Parent terms: is a autosomal dominant disease; is a complex cortical dysplasia with other brain malformations
Evidence codes: ISO sequence orthology

Genes annotated directly (1):
- Kif5c (kinesin family member 5C): ISO from OMIM; ISO from ClinVar PMID:23033978
